congenital disorder of glycosylation In
Xenopus laevis, Alliance of Genome Resources disease annotations

A congenital disorder of glycosylation I that is characterized by poorly coordinated suck resulting in difficulty feeding and failure to thrive, myoclonic jerks with hypotonia and brisk reflexes progressing to a seizure disorder, roving eyes, developmental delay, poor to absent visual contact, and sensorineural hearing loss and has material basis in homozygous or compound heterozygous mutation in the RFT1 gene on chromosome 3p21.

Identifier: DOID:0080566
Synonyms: CDG1N; CDG In; CDGIn; congenital disorder of glycosylation 1n; congenital disorder of glycosylation, type 1N; congenital disorder of glycosylation, type In
Parent terms: is a congenital disorder of glycosylation type I; is a autosomal recessive disease
Evidence codes: IEA electronic annotation

Associated genes (1):
- rft1.L (RFT1 homolog L homeolog): implicated via orthology, IEA based on RFT1 (Hsa)
